Transcription factor: BCL11A (BCL11 transcription factor A)
Species: Homo sapiens
Database: DoRothEA
Confidence scale: A (highest, curated) to E (lowest, predicted from motifs or co-expression)

Confidence C, positive mode of regulation (36):
GPR15, TBC1D4, PIK3AP1, CACNA1E, SYNE2, ZMYND8, CNTNAP2, PARP15, MAP3K8, JARID2, RUNX3, ZNF365, KDM2B, PPP2R5C, CDYL, PAX5, SORL1, SLC12A8, OBSCN, ETV6, TRAK1, CCDC88C, TLE4, ZMIZ1, LCP1,
GDI2, ELMO1, PRKCB, AMPD3, NFIC, DTNB, EPHB1, PDE1C, SP140, IGF1R, KLHL6
